CLDND1
Homo sapiens, miEAA, NPInter mature

microRNAs (221):
hsa-miR-101-3p, hsa-miR-10a-3p, hsa-miR-10b-3p, hsa-miR-1182, hsa-miR-1183, hsa-miR-1208, hsa-miR-1224-3p, hsa-miR-1236-3p, hsa-miR-124-3p, hsa-miR-1243, hsa-miR-1244, hsa-miR-1253, hsa-miR-1256, hsa-miR-1257, hsa-miR-125b-2-3p, hsa-miR-1267, hsa-miR-1278, hsa-miR-128-3p, hsa-miR-1283, hsa-miR-1287-5p, hsa-miR-1290, hsa-miR-1293, hsa-miR-1294, hsa-miR-1297, hsa-miR-1304-5p,
hsa-miR-1305, hsa-miR-130a-3p, hsa-miR-130b-3p, hsa-miR-1324, hsa-miR-134-5p, hsa-miR-137-3p, hsa-miR-139-3p, hsa-miR-140-3p, hsa-miR-141-3p, hsa-miR-142-3p, hsa-miR-144-3p, hsa-miR-148a-3p, hsa-miR-148b-3p, hsa-miR-152-3p, hsa-miR-154-3p, hsa-miR-16-1-3p, hsa-miR-16-2-3p, hsa-miR-182-3p, hsa-miR-1827, hsa-miR-183-3p, hsa-miR-185-3p, hsa-miR-186-3p, hsa-miR-187-3p, hsa-miR-192-3p, hsa-miR-196b-3p,
hsa-miR-199a-3p, hsa-miR-199b-3p, hsa-miR-200a-3p, hsa-miR-200b-3p, hsa-miR-200c-3p, hsa-miR-2052, hsa-miR-2054, hsa-miR-21-3p, hsa-miR-2110, hsa-miR-214-3p, hsa-miR-217-5p, hsa-miR-219a-1-3p, hsa-miR-22-3p, hsa-miR-221-3p, hsa-miR-222-3p, hsa-miR-223-3p, hsa-miR-224-3p, hsa-miR-2277-3p, hsa-miR-23a-3p, hsa-miR-23b-3p, hsa-miR-25-3p, hsa-miR-26a-2-3p, hsa-miR-26b-3p, hsa-miR-27b-3p, hsa-miR-301a-3p,
hsa-miR-301b-3p, hsa-miR-302f, hsa-miR-3074-3p, hsa-miR-30a-3p, hsa-miR-30b-3p, hsa-miR-30c-1-3p, hsa-miR-30d-3p, hsa-miR-30e-3p, hsa-miR-31-3p, hsa-miR-3118, hsa-miR-3120-3p, hsa-miR-3121-3p, hsa-miR-3125, hsa-miR-3128, hsa-miR-3129-5p, hsa-miR-3134, hsa-miR-3136-5p, hsa-miR-3148, hsa-miR-3150a-3p, hsa-miR-3151-5p, hsa-miR-3163, hsa-miR-3166, hsa-miR-3190-5p, hsa-miR-3200-3p, hsa-miR-3202,
hsa-miR-323a-3p, hsa-miR-329-3p, hsa-miR-330-3p, hsa-miR-335-3p, hsa-miR-33a-3p, hsa-miR-340-3p, hsa-miR-34b-3p, hsa-miR-361-3p, hsa-miR-362-3p, hsa-miR-363-3p, hsa-miR-369-3p, hsa-miR-374a-3p, hsa-miR-374b-3p, hsa-miR-376a-5p, hsa-miR-377-3p, hsa-miR-379-3p, hsa-miR-380-3p, hsa-miR-382-3p, hsa-miR-409-3p, hsa-miR-411-3p, hsa-miR-421, hsa-miR-4259, hsa-miR-4267, hsa-miR-4269, hsa-miR-4271,
hsa-miR-4274, hsa-miR-4282, hsa-miR-429, hsa-miR-4292, hsa-miR-4295, hsa-miR-4299, hsa-miR-4302, hsa-miR-4305, hsa-miR-4307, hsa-miR-4308, hsa-miR-4312, hsa-miR-4328, hsa-miR-449c-3p, hsa-miR-450a-5p, hsa-miR-452-3p, hsa-miR-454-3p, hsa-miR-491-3p, hsa-miR-496, hsa-miR-497-3p, hsa-miR-498-5p, hsa-miR-504-5p, hsa-miR-506-3p, hsa-miR-513a-3p, hsa-miR-513b-5p, hsa-miR-516b-3p,
hsa-miR-518c-3p, hsa-miR-519a-3p, hsa-miR-519b-3p, hsa-miR-519c-3p, hsa-miR-520d-3p, hsa-miR-520g-3p, hsa-miR-520h, hsa-miR-522-3p, hsa-miR-524-3p, hsa-miR-526b-3p, hsa-miR-539-5p, hsa-miR-541-3p, hsa-miR-544a, hsa-miR-545-3p, hsa-miR-548a-3p, hsa-miR-548a-5p, hsa-miR-548b-3p, hsa-miR-548c-3p, hsa-miR-548d-3p, hsa-miR-548f-3p, hsa-miR-548g-3p, hsa-miR-548h-5p, hsa-miR-548i, hsa-miR-548j-5p, hsa-miR-548t-5p,
hsa-miR-548u, hsa-miR-548v, hsa-miR-548w, hsa-miR-555, hsa-miR-556-3p, hsa-miR-559, hsa-miR-561-3p, hsa-miR-563, hsa-miR-568, hsa-miR-569, hsa-miR-570-3p, hsa-miR-573, hsa-miR-574-3p, hsa-miR-577, hsa-miR-579-3p, hsa-miR-582-3p, hsa-miR-584-5p, hsa-miR-589-3p, hsa-miR-590-3p, hsa-miR-592, hsa-miR-595, hsa-miR-597-5p, hsa-miR-599, hsa-miR-603, hsa-miR-610,
hsa-miR-616-3p, hsa-miR-641, hsa-miR-643, hsa-miR-648, hsa-miR-649, hsa-miR-653-5p, hsa-miR-654-3p, hsa-miR-664a-3p, hsa-miR-7-2-3p, hsa-miR-759, hsa-miR-761, hsa-miR-762, hsa-miR-876-3p, hsa-miR-877-3p, hsa-miR-892b, hsa-miR-9-3p, hsa-miR-92a-2-5p, hsa-miR-93-3p, hsa-miR-935, hsa-miR-943, hsa-miR-944
